GO term: base-excision repair
Species: Nakaseomyces glabratus CBS 138
Database: Gene Ontology annotations
Description: In base excision repair, an altered base is removed by a DNA glycosylase enzyme, followed by excision of the resulting sugar phosphate. The small gap left in the DNA helix is filled in by the sequential action of DNA polymerase and DNA ligase.
Identifier: GO:0006284
Synonyms: BER
Parent terms: is a DNA repair
Aspect: biological process
Evidence codes: IEA electronic annotation

Genes annotated directly: acts upstream of or within, IEA (5):
- CAGL0G07084g
- CAGL0I06809g
- CAGL0K06875g
- CAGL0K11506g
- CAGL0L11176g
